Transcription factor: SP6 (Sp6 transcription factor)
Species: Homo sapiens
Database: ChEA3, Enrichr query co-occurrence library
Content: the 300 genes that most often appear with the factor in gene lists submitted for enrichment analysis

Co-occurring genes (299):
PTP4A3, AURKB, EGR1, GDF15, LOXL2, ATF3, CDKN1A, TINAGL1, CLDN4, BHLHE40, DUSP5, REXO2, NCOA3, GATA3, NGFR, COL1A1, SMIM29, SERPINB8, ID1, DLX3, KLF4, THBS1, HOOK2, CCN1, BTG2,
MSX2, OVOL1, PLPPR3, GRHL3, C1QTNF1, ADM, UNC5B, MAFB, STC2, ID3, FGFR1, OSER1, PMAIP1, EPHA2, DLEC1, GADD45B, VSIG2, NECTIN4, CSTB, CXCL10, DDIT4, FGFR3, FOS, SERPINE1, CPA4,
LAMC2, PGF, CA2, PXDN, DSP, PTGS2, LEF1, LIF, BMP7, CACNA1A, FOSL1, HSPB8, CELSR1, PRDM1, HHAT, FZD9, FOSB, SOX9, WNT4, KRT23, FLNC, GATA2, KRT18, CYP1B1, MELTF,
MGLL, PLAU, KLF5, CCN2, ETV4, SPHK1, IGF2, WNT7B, CRABP2, MYH7B, DUSP4, KRT19, KRT8, RGS16, EPHB3, HBEGF, GPRC5A, JUNB, IRX3, ELF3, SNAI1, HOOK1, GPRC5C, ANK1, SGK1,
FST, LAD1, PTGES, MLF2, AHNAK, KRT17, IGFBP5, FOXC1, BMP4, FN1, SERPINE2, ITGB4, ANO1, SLC7A5, NOTUM, SLC7A11, FZR1, MRC2, EDN1, EGR3, TFAP2A, AQP3, PLAUR, FOXQ1, LGALSL,
JUN, DUSP6, LIPG, TBX3, HMOX1, BMP2, LAMB3, MRTFA, MSX1, HOPX, MT2A, CHD6, DPYSL2, SOCS3, EFNA1, GJA1, IGFBP6, KCTD11, METRNL, TXNIP, IGFBP3, SLCO4A1, NELL2, ST14, SEMA7A,
PCDHB16, PERP, SIX1, ASS1, CCND1, FADS1, PITX1, ITGA3, GRB7, GATA6, MFSD2A, CREB3L1, CHAC1, CEBPA, PODXL, CLDN7, CEBPD, DDR2, NUPR1, NR4A1, SPINT1, BARX2, TGFBI, SLC40A1, PHLDA2,
IER3, IRF6, NR4A2, TNC, ADGRG1, TFAP2C, SLC16A3, KRT7, TENT5B, CHEK2, NOL3, ERRFI1, SMAD6, ICAM1, BAMBI, EGR2, LFNG, TGFA, MMP2, EPN3, CNTN1, TNFAIP3, ADRB2, MMP9, CDKN1C,
SEMA3B, LGALS12, MAFF, NT5E, ALDH1A3, TGM2, SFRP2, CRLF1, NDRG1, NEURL1, MDK, PLK3, TBX2, WNT5A, EFNA2, FHDC1, ESRP1, CDH15, CPM, COL2A1, EPAS1, PHLDA1, SGK3, TACSTD2, LTBP3,
DKK1, PRSS8, CDCP1, HOXB9, VDR, ACTA2, ANKRD1, IRX5, MPZL2, FGFR2, NKD1, TWIST1, GJB2, GATD3, ESPN, GJB3, CYP26B1, INHBA, HAS2, CXXC1, GALNT6, DDR1, PAEP, EMP1, HSPA2,
CTHRC1, MYC, WNT9A, NES, PDGFB, PITX2, GADD45A, TPM1, PCDH1, MME, LYPD6B, NRARP, MYCL, BCAT1, PKP3, MDFI, LAMA4, LRIG1, KRT80, COL5A1, THBD, HEY1, CDKN2B, EGFR, NTN1,
HTRA1, TGFB2, TRIM29, ARL4D, SDC1, PLK2, PPL, RUNX1, SDC4, BCAT2, FLRT2, NPRL3, APCDD1, NFE2L3, KCNK6, EGLN3, IGFBP4, RASD1, TOX4, G0S2, DUSP2, DHRS3, LYPD3, CAVIN1
